Diabetic Retinopathy
Homo sapiens, Harmonizome dataset dbGAP Gene-Trait Associations

Disease of the RETINA as a complication of DIABETES MELLITUS. It is characterized by the progressive microvascular complications, such as ANEURYSM, interretinal EDEMA, and intraocular PATHOLOGIC NEOVASCULARIZATION. (Experimental Factor Ontology, EFO_0003770)

Set type: trait
Association: gene-trait associations curated from genetic association studies
Measurement: genetic association by data aggregation from genome-wide association and other genetic association studies

Genes (9):
KIAA0825 HS6ST3 ARHGAP22 MYSM1 PLXDC2 RBFOX1 INSR OSCP1 CREB5
